# intrinsic apoptotic signaling pathway in response to oxidative stress

Organism: Macaca mulatta
Source: Gene Ontology annotations
Aspect: biological process
Evidence codes: IBA biological aspect of ancestor; IEA electronic annotation

The series of molecular signals in which an intracellular signal is conveyed to trigger the apoptotic death of a cell. The pathway is induced in response to oxidative stress, a state often resulting from exposure to high levels of reactive oxygen species, and ends when the execution phase of apoptosis is triggered.

Genes annotated directly (3):
- DIABLO (diablo IAP-binding mitochondrial protein): involved in, IBA
- MAP3K5 (mitogen-activated protein kinase kinase kinase 5): involved in, IEA; IBA
- UACA (uveal autoantigen with coiled-coil domains and ankyrin repeats): involved in, IBA

Genes annotated directly: involved in, IEA (6):
- ZNF622 (zinc finger protein 622)
- GSKIP (GSK3B interacting protein)
- STK24 (serine/threonine kinase 24)
- CYP1B1 (cytochrome P450 family 1 subfamily B member 1)
- PDK1 (pyruvate dehydrogenase kinase 1)
- ARL6IP5 (ADP ribosylation factor like GTPase 6 interacting protein 5)

Further genes annotated to more specific terms (3):
MAP2K4, PDCD10, STK25

Identifier: GO:0008631
Synonyms: oxidative stress-induced intrinsic apoptotic signaling pathway
Parent terms: is a intrinsic apoptotic signaling pathway
Child terms with annotated genes: neuron intrinsic apoptotic signaling pathway in response to oxidative stress (1); intrinsic apoptotic signaling pathway in response to hydrogen peroxide (3)
